Organism: Canis lupus familiaris
Source: Gene Ontology annotations
Aspect: biological process
Evidence codes: IEA electronic annotation

Genes annotated directly (1):
- TBX20 (T-box transcription factor 20): involved in, IEA

GO term: foramen ovale closure
The morphogenetic process in which the foramen ovale closes after birth, to prevent blood flow between the right and left atria. In the fetal heart, the foramen ovale allows blood to enter the left atrium from the right atrium. Closure of the foramen ovale after birth stops this blood flow.
Identifier: GO:0035922
Synonyms: foramen ovale of heart closure
Parent terms: is a anatomical structure morphogenesis; part of cardiac septum morphogenesis
